GO term: ABC-type sulfate transporter activity
Species: Mus musculus
Database: Gene Ontology annotations
Description: Enables the transfer of a solute or solutes from one side of a membrane to the other according to the reaction: ATP + H2O + sulfate(out) = ADP + phosphate + sulfate(in).
Identifier: GO:0015419
Synonyms: sulfate ABC transporter
Parent terms: is a sulfate transmembrane transporter activity; is a ABC-type transporter activity
Aspect: molecular function
Evidence codes: IDA direct assay; IMP mutant phenotype

Genes annotated directly (1):
- Abcg2 (ATP binding cassette subfamily G member 2 (Junior blood group)): enables, IDA (occurs in plasma) PMID:22707564; IDA (occurs in urine) PMID:22707564; IDA (occurs in bile) PMID:22707564; IMP (occurs in plasma) PMID:22707564; 3 more
